# paroxetine

Organism: Homo sapiens
Source: DSigDB
Evidence: ChEMBL activity

Targets (2):
- EHMT2 (euchromatic histone lysine methyltransferase 2): Potency 23778.1 nM
- MTOR (mechanistic target of rapamycin kinase): Potency 2930.9 nM
